GO term: negative regulation of iron ion transport
Species: Homo sapiens
Database: Gene Ontology annotations
Description: Any process that stops, prevents, or reduces the frequency, rate or extent of the directed movement of iron ions into, out of or within a cell, or between cells, by means of some agent such as a transporter or pore.
Identifier: GO:0034757
Synonyms: down regulation of iron ion transport; down-regulation of iron ion transport; downregulation of iron ion transport; negative regulation of iron transport
Parent terms: is a regulation of iron ion transport; is a negative regulation of monoatomic ion transport
Regulates: negatively regulates iron ion transport
Child terms with annotated genes: negative regulation of iron ion transmembrane transport (2)
Aspect: biological process
Evidence codes: IDA direct assay

Genes annotated directly (1):
- B2M (beta-2-microglobulin): involved in, IDA (has input TF) PMID:9465039

Further genes annotated to more specific terms (2):
HAMP, ISCU
